Organism: Canis lupus familiaris
Source: Gene Ontology annotations
Aspect: biological process
Evidence codes: IEA electronic annotation

Genes annotated directly (2):
- NCF4 (neutrophil cytosolic factor 4): involved in, IEA
- NCF1 (neutrophil cytosolic factor 1): involved in, IEA

Further genes annotated to more specific terms (1):
CYBC1

GO term: respiratory burst
A phase of elevated metabolic activity, during which oxygen consumption increases; this leads to the production, by an NADH dependent system, of hydrogen peroxide (H2O2), superoxide anions and hydroxyl radicals.
Identifier: GO:0045730
Synonyms: metabolic burst; oxidative burst
Parent terms: is a metabolic process
Child terms with annotated genes: respiratory burst involved in defense response (1)
